PD129018
Homo sapiens, Probes & Drugs

Targets (4):
- ADRA2A (adrenoceptor alpha 2A): biochemical pActivity 6.64
- ADRA2B (adrenoceptor alpha 2B): biochemical pActivity 6.64
- ADRA2C (adrenoceptor alpha 2C): biochemical pActivity 6.64
- PNMT (phenylethanolamine N-methyltransferase): biochemical pActivity 7.25
